Organism: Homo sapiens
Source: miEAA, GO Annotations indirect mature

microRNAs (31):
- hsa-miR-128-2-5p
- hsa-miR-4795-5p
- hsa-miR-5192
- hsa-miR-379-5p
- hsa-miR-6770-5p
- hsa-miR-3132
- hsa-miR-6835-5p
- hsa-miR-143-3p
- hsa-miR-4781-5p
- hsa-miR-3919
- hsa-miR-6781-5p
- hsa-miR-146b-5p
- hsa-miR-4770
- hsa-miR-3529-5p
- hsa-miR-128-1-5p
- hsa-miR-6502-3p
- hsa-miR-197-5p
- hsa-miR-146a-5p
- hsa-miR-6088
- hsa-miR-4773
- hsa-miR-153-3p
- hsa-miR-7153-5p
- hsa-miR-4644
- hsa-miR-4787-5p
- hsa-miR-185-5p
- hsa-miR-4306
- hsa-miR-1252-5p
- hsa-miR-6721-5p
- hsa-miR-744-5p
- hsa-miR-4722-5p
- hsa-miR-589-5p

microRNA set: 'de novo' NAD biosynthetic process from tryptophan (GO:0034354)
